Phenotype: growth auxotrophic for arginine and cysteine
Species: Schizosaccharomyces pombe
Database: PomBase single-locus phenotype annotations
Description: Auxotrophy in which a cell is unable to synthesize arginine or cysteine, and therefore requires arginine and cysteine in the medium for vegetative cell growth.
Identifier: FYPO:0003428
Synonyms: arginine and cysteine auxotrophy; growth auxotrophic for arginine and cysteine during vegetative growth
Parent terms: is a growth auxotrophic for arginine; is a growth auxotrophic for cysteine

Genes whose perturbation gives this phenotype (1):
- trx2 (thioredoxin Trx2): trx2delta (deletion, cell growth assay) PMID:18849471
